Organism: Homo sapiens
Source: Harmonizome dataset NURSA Protein Complexes
Set type: protein complex
Association: protein-protein complex associations by identification of protein in complex recovered using IP-MS
Measurement: protein complex by immuno-precipitation followed by mass spectrometry

Genes (210):
ACTB, ACTC1, ACTN4, ALDOA, ALYREF, ANLN, ANXA1, ANXA2, ARHGEF2, BRIX1, C4B, CCAR1, CCAR2, CCT8, CDC5L, CLASP1, CLASP2, CPSF6, DACT1, DDB1, DDX17, DDX21, DDX3X, DDX3Y, DDX5,
DDX50, DDX52, DHX15, DHX9, DIDO1, DKC1, DLAT, DLST, DNM2, DSP, EEF1D, EFTUD2, EIF2S1, EIF3B, EIF4A3, ELAVL1, ELOA, ENO1, EPRS1, EXOSC10, EXOSC4, EXOSC6, EXOSC7, EXOSC8, EXOSC9,
FAM161A, FASN, FBL, FHL3, FLNA, FNBP4, FUBP1, GAPDH, GATAD2A, GCN1, GTF2I, GTF3C3, HCFC1, HMG20B, HMGB1, HNRNPA1, HNRNPA2B1, HNRNPAB, HNRNPD, HNRNPH2, HNRNPK, HNRNPM, HNRNPR, HNRNPU, HNRNPUL2,
HP1BP3, HSP90AA1, HSP90AB1, HSP90B1, HSPA1B, HSPA1L, HSPA4, HSPA5, HSPA6, HSPA8, HSPD1, ILF3, IQGAP1, KIF23, KIF5C, LDHA, LMNA, MARS1, MATR3, MDC1, MKI67, MSH2, MSH6, MTA2, MTREX,
MYBBP1A, MYH9, NACA, NAT10, NOLC1, NOP2, NOP56, NOP58, NPM1, NUCLEOLIN, NUDT21, NUMA1, OGDH, OGDHL, PABPC1, PARP1, PBRM1, PCBP1, PCBP2, PCNA, PDCD10, PGK1, PHTF1, POLDIP3, POLR1B,
POLR1C, POLR1G, PPP1CC, PRDX1, PRDX4, PRPF4, PRPF6, PRPF8, PUF60, RAB33B, RACGAP1, RAD50, RAN, RBM14, RBM15, RBM25, RBM28, RBMXL1, RFC1, RFC2, RFC3, RFC4, RFC5, RIF1, RPL10A,
RPL11, RPL13, RPL13A, RPL15, RPL18, RPL19, RPL21, RPL3, RPL4, RPL6, RPL7, RPL7A, RPL8, RPLP0, RPRD2, RPS4Y1, RPS6, RPS8, RPS9, RUVBL1, SART1, SCAF11, SEC16A, SEPTIN2, SEPTIN9,
SET, SF3A1, SF3B1, SF3B3, SFPQ, SMARCA4, SMARCB1, SNRNP200, SNRPA1, SPTAN1, SRSF3, TAF10, TARDBP, TBL3, TCOF1, TKT, TOP1, TOP2A, TOP2B, TPR, TRIM28, TUBA1B, TUBA3E, TUBB, U2AF1,
UBA1, UBE4B, UBL7, USO1, VIM, VIRMA, WRNIP1, WTAP, XRCC6, YWHAQ

Gene set: BL2457 (UBE2L3)
